# CLOZAPINE-INDUCED AGRANULOCYTOSIS

Organism: Homo sapiens
Source: Enrichr library GWAS Catalog 2025
Set type: genes mapped to variants associated with a trait
Resource: https://www.ebi.ac.uk/gwas

Genes (53):
CHIT1 DAND5 LILRB1 HIGD1A JPH2 RAD23A ZNF662 SYCE2 TEX9 MNS1 CHI3L1 GASK1A FARSA INTS7 STIL UGP2 KANSL2 MYBPH MICA ADCY6 GADD45GIP1 HLA-B NMT2 VPS54 TAL1
LILRB4 RNF113B PDZK1IP1 LAMC2 FARP1 CCDC13 CALR DNASE2 RLIG1 NFASC OSER1 NFIX FAM171A1 CEP290 RPP38 COL24A1 RFX7 CCNT1 ADORA1 XRCC4 GCDH TMTC3 CYP8B1 CYP4A22 KLF1
TMEM167A LAMC1 NMNAT2
